GO term: water transport
Species: Sus scrofa
Database: Gene Ontology annotations
Description: The directed movement of water (H2O) into, out of or within a cell, or between cells, by means of some agent such as a transporter or pore.
Identifier: GO:0006833
Parent terms: is a fluid transport
Child terms with annotated genes: renal water transport (3); transepithelial water transport (4)
Aspect: biological process
Evidence codes: IBA biological aspect of ancestor; IEA electronic annotation; ISS sequence or structural similarity

Genes annotated directly (8):
- AQP8 (aquaporin 8): involved in, IBA; IEA
- AQP5 (aquaporin 5): involved in, ISS; IBA; IEA
- AQP2 (aquaporin 2): involved in, IBA; IEA
- CFTR (CF transmembrane conductance regulator): involved in, IBA
- AQP4 (aquaporin 4): involved in, IBA
- AQP1 (aquaporin 1): involved in, IEA; ISS
- MIP (major intrinsic protein of lens fiber): involved in, IBA; IEA
- AQP3 (aquaporin 3): involved in, ISS; IBA

Genes annotated directly: involved in, IEA (6):
AQP10, AQP11, AQP12, AQP6, SLC14A1, SLC4A11

Further genes annotated to more specific terms (4):
SLC5A1, HAS2, PKP1, AVPR2
